Organism: Drosophila melanogaster
Source: TFLink, small- and large-scale evidence

Targets (1):
- GstE13 (Glutathione S transferase E13)

Transcription factor: Dmel\CG8944 (uncharacterized protein)
